# establishment of epithelial cell polarity

Organism: Drosophila melanogaster
Source: Gene Ontology annotations
Aspect: biological process
Evidence codes: IEA electronic annotation; IEP expression pattern; IMP mutant phenotype; TAS traceable author statement

The specification and formation of anisotropic intracellular organization of an epithelial cell.

Genes annotated directly (4):
- gukh (GUK-holder): involved in, TAS PMID:29378849
- mts (microtubule star): involved in, IEP PMID:19690050
- slmb (supernumerary limbs): involved in, IMP PMID:25053432
- twy (twitchy): involved in, IEA

Further genes annotated to more specific terms (10):
scrib Egfr l(2)gl dsh yrt aPKC DCTN1-p150 sgg Dhc64C Dlish

Identifier: GO:0090162
Parent terms: is a establishment of cell polarity
Child terms with annotated genes: establishment of epithelial cell apical/basal polarity (6); establishment of epithelial cell planar polarity (5)
